CTD Gene-Disease Associations
Organism: Homo sapiens
Source: Harmonizome
Disease-gene interactions from manually curated literature

Hereditary Myopathy with Early Respiratory Failure: TTN
Neoplasms, Squamous Cell: TP63, BRCA2, CHEK2
Congenital disorder of glycosylation type 1L: ALG9
Neutropenia, Severe Congenital, Autosomal Dominant 2: GFI1
Cerebral Amyloid Angiopathy: APP, APOE
  An amyloidosis where amyloid protein progressively deposits in cerebral blood vessel walls with subsequent degenerative vascular changes that usually result in spontaneous cerebral hemorrhage, ischemic lesions and progressive dementia. (Human Disease Ontology, DOID_9246)
Epidermolysis bullosa, pretibial: COL7A1
Roifman syndrome: RNU4ATAC
Diabetes Mellitus, Transient Neonatal, 2: ABCC8
Acromicric dysplasia: SMAD2, ADAMTSL2, TGFB1
  Acromicric dysplasia is a rare bone dysplasia characterized by short stature, short hands and feet, mild facial dysmorphism, and characteristic X-ray abnormalities of the hands. (Orphanet Rare Disease Ontology, Orphanet_969)
NONARTERITIC ANTERIOR ISCHEMIC OPTIC NEUROPATHY, SUSCEPTIBILITY TO: GP1BA
Epilepsy, Benign Neonatal, 3: SCN2A
Congenital disorder of glycosylation type 1G: ALG12
Bullous Dystrophy, Hereditary Macular Type: EBM
Ichthyosiform erythroderma, Brocq congenital, nonbullous form: ALOX12B, ALOXE3, TGM1
Spastic Paraplegia 34, X-Linked: SPG34
Holocarboxylase Synthetase Deficiency: HLCS
  A multiple carboxylase deficiency that involves a deficiency in holocarboxylase synthetase. (Human Disease Ontology, DOID_859)
COXSACKIEVIRUS B3 SUSCEPTIBILITY: CXB3S
X-linked mental retardation Gustavson type: GUST
Split-Hand/Foot Malformation With Long Bone Deficiency 3: SHFLD3
Long Qt Syndrome 10: SCN4B
Alzheimer Disease 6: AD6
Laron Syndrome: GHR
  OMIM mapping confirmed by DO. [SN]. (Human Disease Ontology, DOID_9521)
Coronary Artery Disease, Autosomal Dominant 2: LRP6
Larsen syndrome, dominant type: FLNB
Corticosteroid-Binding Globulin Deficiency: SERPINA6
Blood Coagulation Disorders, Inherited: MTHFR
Frontotemporal Dementia, Chromosome 3-Linked: CHMP2B
Myopathy, Hyaline Body, Autosomal Recessive: MHB
Methylmalonic Aciduria and Homocystinuria, CblD Type: MMADHC
Complement Factor I Deficiency: CFI
  OMIM mapping confirmed by DO. [SN]. (Human Disease Ontology, DOID_0050419)
